Compound: PHALLOIDIN
Species: Homo sapiens
Database: DSigDB
Evidence: text mining of abstracts

Genes named with it (23):
- ACOX2 (acyl-CoA oxidase 2): PMID 23911787, 20730867, 24762042, 20025872, 19939332, 23917463
- ATP8A2 (ATPase phospholipid transporting 8A2): PMID 21295570, 19931282, 21203885, 21855987, 23984989, 21752457
- CASP3 (caspase 3): PMID 20859773, 24921663, 21169791, 23743167, 23731686, 24372803
- CDC42 (cell division cycle 42): PMID 22915841, 22578742, 22227712, 19446865, 24056078, 21807742
- CDH2 (cadherin 2): PMID 22095553, 22227712, 23841780, 23807215, 23807215, 24442236
- DSTN (destrin, actin depolymerizing factor): PMID 23545293, 21445046, 20081043, 22375696, 21978834
- EDN1 (endothelin 1): PMID 22736605, 22736605, 22736605, 22986787, 20698855
- F3 (coagulation factor III, tissue factor): PMID 19939440, 19939440, 22371053, 22635239, 22101170
- F9 (coagulation factor IX): PMID 20672289, 20564017, 21051874, 21741389, 21258176, 21258176
- FN1 (fibronectin 1): PMID 24582552, 20689620, 23659542, 23727982, 20372788, 21071740
- HSPB2 (heat shock protein family B (small) member 2): PMID 21638305, 23155240, 23874834, 22713468, 22319624
- IL6 (interleukin 6): PMID 22325242, 20448088, 23761083, 22319624, 24442236, 23766851
- MMP2 (matrix metallopeptidase 2): PMID 23659542, 23659542, 20448088, 19896475, 21896846, 24442236
- MMP9 (matrix metallopeptidase 9): PMID 20448088, 23563320, 19896475, 21896846, 22101170, 24442236
- OPTN (optineurin): PMID 22325242, 20448088, 24076166, 24597536, 22319624, 24583771
- POTEF (POTE ankyrin domain family member F): PMID 23598080, 24506181, 24052352, 20435906, 20481324, 23050458
- PPARG (peroxisome proliferator activated receptor gamma): PMID 20448088, 22578742, 20664693, 20664693, 19446865
- RAC1 (Rac family small GTPase 1): PMID 20864926, 22915841, 22195645, 24274472, 22561898, 21807742
- RHO (rhodopsin): PMID 20882409, 24854863, 22815351, 21445046, 21989111, 20448088
- ROCK1 (Rho associated coiled-coil containing protein kinase 1): PMID 22344855, 19815729, 24619024, 24370186, 20801873, 20383168
- TJP1 (tight junction protein 1): PMID 23099641, 23599329, 20023600, 24372803, 22956604
- TUBE1 (tubulin epsilon 1): PMID 22174774, 23779214, 23082182, 21855987, 22225695, 22225695
- VIM (vimentin): PMID 21145942, 23481060, 23786849, 22306966, 24442236
